Organism: Rattus norvegicus
Source: Rat Genome Database disease ontology annotations
Evidence codes: ISO sequence orthology

Genes annotated directly (1):
- Stat5b (signal transducer and activator of transcription 5B): ISO from OMIM; ISO from ClinVar PMID:25741868

Disease: growth hormone insensitivity syndrome with immune dysregulation 2
A syndrome that is characterized by short stature due to insensitivity to growth hormone and that has material basis in heterozygous mutation in the STAT5B gene on chromosome 17q21.
Identifier: DOID:0080837
Synonyms: GHISID2; growth hormone insensitivity syndrome with immune dysregulation 2, autosomal dominant; growth hormone insensitivity with immune dysregulation 2; growth hormone insensitivity with immune dysregulation 2, autosomal dominant
Parent terms: is a autosomal dominant disease; is a Growth Hormone Insensitivity with Immune Dysregulation
